ABarapppppap
Caenorhabditis elegans, WormBase anatomy annotations

embryonic cell

Identifier: WBbt:0006407
Parent terms: is a apoptotic cell; is a embryonic cell

Genes expressed here (3):
- egl-18 (Putative transcription factor egl-18): WBPaper00004833
- elt-6 (Transcription factor elt-6): WBPaper00004833
- hcp-3 (Histone H3-like centromeric protein hcp-3): uncertain, WBPaper00005281
